Organism: Drosophila melanogaster
Source: Gene Ontology annotations
Aspect: molecular function
Evidence codes: IBA biological aspect of ancestor; IPI physical interaction

Genes annotated directly (3):
- Fas3 (Fasciclin 3): enables, IBA
- sns (sticks and stones): enables, IPI with hbs PMID:19270174
- hbs (hibris): enables, IPI with sns PMID:19270174

Further genes annotated to more specific terms (26):
- bdl (borderless)
- beat-IIa (beaten path IIa)
- beat-IIb (beaten path IIb)
- beat-IV (beaten path IV)
- Bsg (Basigin)
- Cals (Calsyntenin)
- Cont (Contactin)
- Dg (Dystroglycan)
- Dscam2
- Dscam3
- Dscam4
- Fas2 (Fasciclin 2)
- ImpL2 (Ecdysone-inducible gene L2)
- NijA (Ninjurin A)
- NijB (Ninjurin B)
- NijC (Ninjurin C)
- Nlg1 (Neuroligin 1)
- Nlg2 (Neuroligin 2)
- Nrt (Neurotactin)
- Nrx-1 (Neurexin 1)
- otk (off-track)
- otk2 (off-track2)
- sdk (sidekick)
- side-IV (sidestep IV)
- side-VII (sidestep VII)
- tutl (turtle)

GO term: cell adhesion mediator activity
The binding by a cell-adhesion protein on a cell surface to an adhesion molecule on another cell surface or an external substrate, to mediate adhesion of the cell to the external substrate or to another cell.
Identifier: GO:0098631
Synonyms: cell adhesion molecule; protein binding involved in cell adhesion
Parent terms: is a cell adhesion molecule binding
Child terms with annotated genes: cell adhesion receptor activity (7); laminin receptor activity (1); cell-cell adhesion mediator activity (18)
